Disease: Mild Canavan disease
Species: Homo sapiens
Database: Orphanet rare diseases and associated genes
Description: Mild Canavan disease (CD) is a neurodegenerative disorder characterized by mild speech delay or motor development.
Identifier: ORPHA:314918
Parent terms: is a Canavan disease

Associated genes (1):
- ASPA (aspartoacylase): disease-causing germline mutation(s) (loss of function), PMID:20301412 PMID:21625469
